# RPL40A

Organism: Saccharomyces cerevisiae
Source: YeastEnrichr library PPI Hubs BioGRID 2018
Set type: interaction partners of the named gene

Genes (56):
TOM1, VMA5, URN1, NOT3, RPL1A, OTU1, YPT1, CMK1, HXK1, GTT2, SSB2, HYP2, RAD23, TGL5, RVS161, CDC34, CYB5, VPS1, DHH1, RPL35B, SSC1, HIF1, RLP7, PAT1, GFA1,
UBC, AIM4, HTA2, AKL1, HSP82, ETR1, BFR1, UFD4, RPP0, DSN1, RPL35A, RDN58-1, BBC1, MMS22, UBP14, RDN58-2, RPL1B, NAB2, UBP1, HSC82, COX20, KAP95, RDN5-1, END3, RVS167,
YAR010C, SWE1, TIF2, COX4, GIS2, CUE5
